Set: phosphatase activity (GO:0016791)
Species: Caenorhabditis elegans
Database: WormEnrichr library GO Molecular Function GeneRIF
Set type: genes linked to the term through PubMed papers that mention both

Genes (30):
- pinn-1 (Peptidyl-prolyl cis-trans isomerase)
- smn-1 (Tudor domain-containing protein)
- xrn-2 (5'-3' exoribonuclease 2 homolog)
- pat-3 (Integrin beta pat-3)
- lin-23 (F-box domain-containing protein;F-box/WD repeat-containing protein lin-23)
- vpr-1 (Major sperm protein)
- memi-1 (MEiosis-to-MItosis transition associated)
- unc-8 (Degenerin unc-8)
- bpnt-1 (3'(2'),5'-bisphosphate nucleotidase 1)
- aak-1 (5'-AMP-activated protein kinase catalytic subunit alpha-1)
- dapk-1 (Death-associated protein kinase dapk-1;non-specific serine/threonine protein kinase)
- ssup-72 (RNA polymerase II subunit A C-terminal domain phosphatase ssup-72)
- ptp-3 (Tyrosine-protein phosphatase Lar-like;protein-tyrosine-phosphatase)
- let-502 (Rho-associated protein kinase let-502)
- paxt-1 (Partner of xrn-2 protein 1)
- gmeb-1 (SAND domain-containing protein)
- gsp-2 (Serine/threonine-protein phosphatase PP1-beta)
- daf-18 (Phosphatidylinositol 3,4,5-trisphosphate 3-phosphatase and dual-specificity protein phosphatase daf-18)
- rhgf-2 (DH domain-containing protein)
- hsp-90 (Heat shock protein 90)
- nhx-2 (Na(+)/H(+) exchanger protein 2)
- gsp-1 (Serine/threonine-protein phosphatase PP1-alpha)
- dep-1 (Receptor-type tyrosine-protein phosphatase dep-1)
- pbo-1 (EF-hand domain-containing protein)
- cdc-25.2 (M-phase inducer phosphatase;M-phase inducer phosphatase cdc-25.2)
- mel-28 (Protein mel-28)
- sydn-1 (Synaptic defective enhancer 1)
- cdc-25.3 (M-phase inducer phosphatase cdc-25.3)
- pph-5 (Serine/threonine specific protein phosphatases domain-containing protein;Serine/threonine-protein phosphatase 5)
- par-4 (Serine/threonine-protein kinase par-4)
